Organism: Homo sapiens
Source: Rat Genome Database disease ontology annotations
Evidence codes: EXP inferred from experiment; IAGP association of genotype and phenotype

Genes annotated directly (1):
- RPL35A (ribosomal protein L35a): EXP from CTD; IAGP from OMIM; IAGP PMID:18535205; 1 more

Disease: Diamond-Blackfan anemia 5
A Diamond-Blackfan anemia that has material basis in heterozygous mutation in the RPL35A gene on chromosome 3q29.
Identifier: DOID:0111883
Synonyms: DBA5; RPL35A-RELATED CONDITION; RPL35A-related Diamond-Blackfan anemia
Parent terms: is a autosomal dominant disease; is a Diamond-Blackfan anemia
